5-HT 1E receptor (HTR1E)
Therapeutic Target Database, successful target

Gene: HTR1E
Synonyms: Serotonin receptor 1E; S31; 5-hydroxytryptamine receptor 1E; 5-HT1E; 5-HT-1E; 5-HT 1E
Class: GPCR rhodopsin
Function: Functions as a receptor for various alkaloids and psychoactive substances. Ligand binding causes a conformation change that triggers signaling via guanine nucleotide-binding proteins (G proteins) and modulates the activity of down-stream effectors, such as adenylate cyclase. Signaling inhibits adenylate cyclase activity. G-protein coupled receptor for 5-hydroxytryptamine (serotonin).

Drugs by highest clinical status
Approved: Metergolin (antagonist)
Investigative: BRL54443 (agonist); B173 (agonist); 5-BODMT (agonist); 2-(5-fluoro-1H-indol-3-yl)ethanamine (agonist); lysergol (agonist); [3H]5-HT (agonist); EDMT (agonist); 9-OH-risperidone (antagonist); m-chlorophenylpiperazine (agonist); 2-methyl-5-HT (agonist); alpha-methyl-5-HT (agonist); 1-naphthylpiperazine (antagonist); BRL-15572 (agonist); 5-CT (agonist); TFMPP (agonist)
